# Adrenoleukodystrophy, X-Linked

Organism: Mus musculus
Source: PathWhiz, Enrichment Map gene sets
Note: members projected from human orthologs

Genes (10):
- Abcd1 (ATP-binding cassette, sub-family D member 1)
- Abcd2 (ATP-binding cassette, sub-family D member 2)
- Acsl1 (acyl-CoA synthetase long-chain family member 1)
- Pex14 (peroxisomal biogenesis factor 14)
- Pex13 (peroxisomal biogenesis factor 13)
- Cpt2 (carnitine palmitoyltransferase 2)
- Crot (carnitine O-octanoyltransferase)
- Crat (carnitine acetyltransferase)
- Pex11g (peroxisomal biogenesis factor 11 gamma)
- Slc25a20 (solute carrier family 25 (mitochondrial carnitine/acylcarnitine translocase), member 20)

Identifier: PW000492
